# positive regulation of type B pancreatic cell proliferation

Organism: Bos taurus
Source: Gene Ontology annotations
Aspect: biological process
Evidence codes: IEA electronic annotation

Any process that activates or increases the frequency, rate or extent of type B pancreatic cell proliferation.

Genes annotated directly (1):
- PTPRN (protein tyrosine phosphatase receptor type N): involved in, IEA

Identifier: GO:1904692
Synonyms: positive regulation of pancreatic B cell proliferation; positive regulation of pancreatic beta cell proliferation; up regulation of pancreatic B cell proliferation; up regulation of pancreatic beta cell proliferation; up regulation of type B pancreatic cell proliferation; up-regulation of pancreatic B cell proliferation
Parent terms: is a positive regulation of epithelial cell proliferation; is a regulation of type B pancreatic cell proliferation
Regulates: positively regulates type B pancreatic cell proliferation
